KLF10 (KLF transcription factor 10) (part 1 of 4)
Homo sapiens, GTRD 20.06

Method: at least one ChIP-seq meta-cluster of the factor in the promoter, -1000 to +100 bp from the transcription start site

Bound genes (10822):
A2M-AS1, AAAS, AACS, AADACP1, AAGAB, AAK1, AAMDC, AAMP, AAR2, AARS1, AARS2, AARSD1, AASDH, AASDHPPT, AASS, AATF, ABAT, ABCA1, ABCA11P, ABCA15P, ABCA5, ABCA7, ABCB10, ABCB7, ABCB8,
ABCB9, ABCC10, ABCC2, ABCC3, ABCC5, ABCC5-AS1, ABCD4, ABCE1, ABCF1, ABCF2, ABCF3, ABCG5, ABHD11, ABHD12, ABHD13, ABHD14A, ABHD14A-ACY1, ABHD14B, ABHD16A, ABHD17A, ABHD17B, ABHD17C, ABHD18, ABHD2, ABHD4,
ABHD6, ABHD8, ABI1, ABI2, ABITRAM, ABLIM1, ABLIM2, ABLIM3, ABR, ABRAXAS1, ABRAXAS2, ABT1, AC001226.1, AC002310.2, AC002310.4, AC002470.1, AC003991.1, AC004156.1, AC004233.2, AC004771.4, AC004803.1, AC004839.2, AC004895.1, AC004908.2, AC005229.4,
AC005280.1, AC005288.1, AC005332.1, AC005332.4, AC005342.1, AC005523.1, AC005696.1, AC005759.1, AC005786.2, AC005837.4, AC005920.1, AC005921.2, AC006026.3, AC006116.9, AC006157.1, AC006213.2, AC006238.1, AC006449.6, AC007029.1, AC007250.1, AC007637.1, AC007663.3, AC007881.3, AC008403.3, AC008440.3,
AC008572.1, AC008608.2, AC008622.2, AC008686.1, AC008734.2, AC008735.2, AC008738.1, AC008763.1, AC008764.6, AC008875.1, AC009097.4, AC009118.2, AC009126.1, AC009133.4, AC009163.7, AC009309.1, AC009403.2, AC009560.1, AC009812.1, AC009961.1, AC010198.1, AC010271.2, AC010319.3, AC010327.5, AC010333.3,
AC010487.3, AC010504.1, AC010654.1, AC010761.2, AC010761.6, AC010907.2, AC010976.1, AC010997.3, AC011445.2, AC011466.1, AC011468.5, AC011481.1, AC011498.1, AC011815.1, AC012306.2, AC012313.7, AC012313.9, AC012358.3, AC012485.1, AC012511.1, AC012615.1, AC013394.1, AC013565.3, AC015795.1, AC015802.4,
AC015802.5, AC015849.2, AC015871.4, AC015912.3, AC016027.1, AC016257.1, AC016405.2, AC016738.1, AC016773.1, AC017083.1, AC018653.1, AC019254.1, AC020765.2, AC020910.5, AC020922.4, AC020978.4, AC021016.3, AC021594.2, AC022098.4, AC022146.2, AC022154.1, AC022364.1, AC022509.4, AC022511.1, AC023347.1,
AC023509.3, AC024575.1, AC025262.1, AC025283.2, AC025287.2, AC025442.1, AC025766.1, AC026191.1, AC026401.1, AC026458.2, AC026691.1, AC026770.1, AC026803.2, AC027307.1, AC027601.3, AC027644.3, AC034102.3, AC034102.6, AC048341.2, AC051619.7, AC051649.1, AC053503.5, AC064801.1, AC067930.1, AC068205.2,
AC068418.1, AC068473.5, AC068675.1, AC068724.1, AC068831.6, AC069148.1, AC069185.1, AC069213.1, AC073283.2, AC073508.3, AC073842.2, AC073896.4, AC074032.1, AC074044.1, AC074050.2, AC078846.1, AC079305.1, AC079305.3, AC079447.1, AC083843.2, AC083880.1, AC083900.1, AC084018.1, AC084018.2, AC084082.1,
AC084125.1, AC084871.1, AC087388.1, AC087521.3, AC087623.2, AC087752.3, AC090360.1, AC090607.5, AC090844.2, AC091133.3, AC091212.1, AC091271.1, AC091965.1, AC092117.1, AC092119.3, AC092143.2, AC092295.1, AC092634.4, AC092720.1, AC092941.2, AC092944.1, AC093249.2, AC093503.1, AC093512.1, AC096649.1,
AC096920.1, AC097532.2, AC098614.1, AC098850.2, AC098934.4, AC100778.3, AC100791.2, AC100835.1, AC103724.3, AC103952.1, AC104187.1, AC104506.1, AC104564.4, AC104662.2, AC104695.4, AC105137.2, AC106028.2, AC107884.2, AC108488.1, AC110285.6, AC110769.2, AC112220.2, AC113398.2, AC114488.3, AC114956.1,
AC114956.3, AC116025.2, AC116351.2, AC117394.2, AC118553.1, AC120024.1, AC124067.1, AC124861.1, AC125494.1, AC126763.1, AC127002.2, AC128709.1, AC129492.2, AC130343.2, AC131235.3, AC132872.1, AC133550.3, AC133552.5, AC133919.2, AC134043.2, AC134349.1, AC134682.1, AC134772.1, AC135048.3, AC135050.5,
AC135178.4, AC138466.1, AC139530.1, AC142472.1, AC144450.1, AC145207.7, AC145285.3, AC145285.6, AC211476.2, AC231533.1, AC233992.3, AC242426.2, AC242426.3, AC243585.2, AC245014.3, AC245052.1, AC254629.1, AC254633.1, ACAA1, ACAA2, ACACA, ACAD10, ACAD11, ACAD8, ACAD9,
ACADM, ACADSB, ACADVL, ACAT1, ACAT2, ACBD3, ACBD5, ACBD7, ACD, ACE, ACE2, ACE2-DT, ACER2, ACER3, ACIN1, ACKR2, ACLY, ACO1, ACO2, ACOT13, ACOT7, ACOT8, ACOX1, ACOX2, ACOX3,
ACP1, ACP2, ACP6, ACSF3, ACSL4, ACSS2, ACTB, ACTL6A, ACTL6B, ACTMAP, ACTN1, ACTN1-DT, ACTN2, ACTR10, ACTR1A, ACTR1B, ACTR2, ACTR3, ACTR3B, ACTR5, ACTR6, ACTR8, ACVR1B, ACVR2A, ACY1,
ACYP2, AD000671.3, ADAM10, ADAM17, ADAM22, ADAMTSL5, ADAP1, ADAP2, ADAR, ADARB1, ADAT1, ADAT2, ADAT3, ADCK1, ADCK5, ADD1, ADD3, ADD3-AS1, ADGRA3, ADGRE3, ADGRF3, ADGRG3, ADGRL1, ADGRL1-AS1, ADGRV1,
ADH4, ADH5, ADHFE1, ADI1, ADIPOR1, ADIPOR2, ADISSP, ADK, ADM, ADM2, ADNP, ADNP2, ADO, ADPGK, ADPGK-AS1, ADPRHL1, ADPRM, ADPRS, ADRA1B, ADRA1D, ADRM1, ADSL, ADSS1, ADSS2, AEBP2,
AEN, AF129075.2, AF129408.1, AFF1, AFF4, AFF4-DT, AFG1L, AFG2A, AFG2B, AFG3L2, AFMID, AFTPH, AGA, AGAP1, AGAP3, AGBL5, AGBL5-AS1, AGFG1, AGFG2, AGGF1, AGK, AGK-DT, AGL, AGMAT, AGO2,
AGO3, AGPAT1, AGPAT3, AGPS, AGPS-DT, AGRN, AGT, AGTPBP1, AGTRAP, AHCTF1, AHCY, AHCYL1, AHCYL2, AHDC1, AHI1, AHNAK, AHSA1, AHSG, AIDA, AIFM2, AIG1, AIMP1, AIMP2, AIP, AIRIM,
AJ003147.1, AJM1, AJUBA, AK1, AK2, AK3, AK4, AK6, AK9, AKAP1, AKAP1-DT, AKAP10, AKAP11, AKAP13, AKAP17A, AKAP2, AKAP3, AKAP8, AKAP8L, AKAP9, AKIRIN1, AKIRIN2, AKR1A1, AKR7A2, AKT1S1,
AKT2, AKT3, AKTIP, AL008635.1, AL020996.1, AL020997.2, AL022313.2, AL023803.3, AL023806.1, AL023881.1, AL031056.1, AL031432.3, AL031665.2, AL033528.2, AL034428.1, AL035427.1, AL049648.1, AL049780.2, AL109614.1, AL109811.4, AL109945.1, AL109976.1, AL117332.1, AL118558.3, AL121759.2,
AL121761.1, AL132857.1, AL133396.2, AL133551.1, AL136131.2, AL136172.1, AL136301.1, AL137009.1, AL137060.3, AL137802.2, AL137856.1, AL138760.1, AL138762.1, AL138831.1, AL138831.2, AL138995.1, AL139035.1, AL139099.4, AL139246.1, AL139412.1, AL157400.5, AL158151.3, AL158152.2, AL158835.2, AL160035.1,
AL160291.1, AL160313.1, AL161669.1, AL161756.1, AL161785.3, AL161937.1, AL162171.1, AL162311.3, AL163953.1, AL353622.2, AL353708.1, AL353708.3, AL353747.2, AL353771.1, AL353801.3, AL354892.1, AL355001.2, AL355803.1, AL356310.1, AL356488.2, AL357033.3, AL357314.1, AL358472.4, AL358790.1, AL358933.1,
AL359710.1, AL359711.2, AL359878.1, AL360012.1, AL360270.3, AL365356.4, AL365436.2, AL390719.2, AL391262.1, AL392046.1, AL445645.1, AL449266.1, AL450468.2, AL451085.1, AL512604.3, AL513165.1, AL513211.1, AL513320.1, AL590714.1, AL590787.1, AL591222.1, AL592295.4, AL592431.1, AL596094.1, AL606970.1,
AL627171.1, AL645608.1, AL645941.1, AL662844.4, AL663074.1, AL691403.2, AL691432.2, AL691482.3, AL731577.2, AL732314.6, ALAD, ALAS1, ALCAM, ALDH18A1, ALDH1A2, ALDH1L1, ALDH1L1-AS2, ALDH2, ALDH3A2, ALDH4A1, ALDH5A1, ALDH6A1, ALDH7A1, ALDH9A1, ALDOA,
ALDOC, ALG1, ALG10, ALG10B, ALG11, ALG12, ALG14, ALG1L1P, ALG2, ALG3, ALG5, ALG6, ALG8, ALG9, ALKBH1, ALKBH2, ALKBH3, ALKBH3-AS1, ALKBH4, ALKBH5, ALKBH6, ALKBH7, ALKBH8, ALMS1, ALOXE3,
ALPK1, ALPK2, ALS2, ALYREF, AMACR, AMBP, AMBRA1, AMD1, AMDHD1, AMDHD2, AMMECR1L, AMN, AMN1, AMN1-AS1, AMOTL2, AMPD2, AMT, AMZ2, AMZ2P1, ANAPC1, ANAPC10, ANAPC11, ANAPC13, ANAPC15, ANAPC16,
ANAPC2, ANAPC4, ANAPC5, ANGEL1, ANGEL2, ANGPTL8, ANKAR, ANKEF1, ANKFY1, ANKHD1, ANKHD1-DT, ANKHD1-EIF4EBP3, ANKIB1, ANKMY1, ANKMY2, ANKRA2, ANKRD1, ANKRD11, ANKRD12, ANKRD13A, ANKRD13B, ANKRD13C, ANKRD13C-DT, ANKRD13D, ANKRD16,
ANKRD17, ANKRD17-DT, ANKRD20A5P, ANKRD23, ANKRD24, ANKRD27, ANKRD28, ANKRD33B, ANKRD36, ANKRD37, ANKRD39, ANKRD40, ANKRD42, ANKRD42-DT, ANKRD46, ANKRD54, ANKRD55-AS1, ANKRD65, ANKS1A, ANKS3, ANKS4B, ANKS6, ANKUB1, ANKZF1, ANLN,
ANO10, ANO8, ANOS1, ANP32B, ANP32E, ANTKMT, ANTXR2, ANXA2, ANXA4, ANXA6, AOC4P, AOPEP, AP000347.2, AP000640.1, AP000781.1, AP000894.4, AP000911.1, AP000936.1, AP001062.2, AP001107.3, AP001160.2, AP001160.3, AP001178.1, AP001267.1, AP001267.2,
AP001269.4, AP001363.2, AP001412.1, AP001432.1, AP001437.1, AP001453.1, AP002761.2, AP002761.4, AP003128.1, AP003174.1, AP003306.1, AP003419.2, AP004609.3, AP005329.3, AP006621.1, AP1AR, AP1B1, AP1G1, AP1G2, AP1M1, AP1S1, AP1S2, AP1S3, AP2A1, AP2B1,
AP2M1, AP2S1, AP3B1, AP3B2, AP3D1, AP3M1, AP3M2, AP3S1, AP3S2, AP4B1, AP4E1, AP4M1, AP4S1, AP5M1, AP5S1, AP5Z1, APBA3, APBB2, APBB3, APC, APEH, APEX1, APEX2, APH1A, APH1B,
API5, APIP, APLF, APLP2, APMAP, APOA1, APOA2, APOB, APOC2, APOC3, APOE, APOL1, APOL2, APOLD1, APOM, APOO, APOOL, APPBP2, APPL2, APRT, APTR, APTX, AQP7, AQR, ARAP1,
ARB2A, ARC, ARCN1, AREL1, ARF1, ARF3, ARF4, ARF6, ARFGAP1, ARFGAP2, ARFGAP3, ARFGEF2, ARFIP1, ARFIP2, ARFRP1, ARG2, ARGLU1, ARHGAP1, ARHGAP11B-DT, ARHGAP12, ARHGAP18, ARHGAP19, ARHGAP19-SLIT1, ARHGAP24, ARHGAP26,
ARHGAP27, ARHGAP29, ARHGAP33, ARHGAP4, ARHGAP44, ARHGAP5, ARHGDIA, ARHGEF1, ARHGEF10, ARHGEF12, ARHGEF17, ARHGEF18, ARHGEF25, ARHGEF28, ARHGEF37, ARHGEF39, ARHGEF7, ARID1A, ARID1B, ARID2, ARID3A, ARID3B, ARID4A, ARID4B, ARID5A,
ARID5B, ARIH1, ARIH2, ARK2N, ARL1, ARL10, ARL13B, ARL14EP, ARL16, ARL2, ARL2-SNX15, ARL2BP, ARL3, ARL4C, ARL5A, ARL5B, ARL6, ARL6IP1, ARL6IP4, ARL6IP5, ARL6IP6, ARL8B, ARMC1, ARMC10, ARMC5,
ARMC6, ARMC7, ARMC8, ARMC9, ARMH1, ARMH3, ARMH4, ARNT, ARPC1A, ARPC2, ARPC3, ARPC4, ARPC4-TTLL3, ARPC5L, ARPP19, ARRB1, ARRB2, ARRDC1, ARRDC1-AS1, ARRDC2, ARRDC3, ARRDC4, ARSA, ARSB, ARSK,
ART5, ARTN, ARV1, ARVCF, ASAH2B, ASAP2, ASB1, ASB13, ASB16-AS1, ASB6, ASB7, ASB8, ASCC1, ASCC2, ASCC3, ASF1A, ASF1B, ASGR1, ASGR2, ASH1L, ASH2L, ASL, ASNS, ASPHD1, ASPHD2,
ASPSCR1, ASS1, ASTE1, ASTN2, ASXL1, ASXL2, ATAD1, ATAD2, ATAD2B, ATAD3A, ATAD3B, ATAD5, ATAT1, ATE1, ATF1, ATF2, ATF3, ATF4, ATF5, ATF6, ATF6-DT, ATF6B, ATF7, ATF7-NPFF, ATF7IP,
ATF7IP2, ATG10, ATG101, ATG12, ATG13, ATG14, ATG16L1, ATG2A, ATG3, ATG4A, ATG4B, ATG4C, ATG5, ATG7, ATG9A, ATIC, ATL2, ATL3, ATM, ATN1, ATOSA, ATOSB, ATP10D, ATP11A, ATP11B,
ATP11C, ATP13A1, ATP13A2, ATP13A3, ATP13A4, ATP1A1-AS1, ATP1B1, ATP23, ATP2A3, ATP2B1, ATP2B4, ATP4A, ATP5F1A, ATP5F1B, ATP5F1C, ATP5F1D, ATP5F1E, ATP5IF1, ATP5MC1, ATP5MC2, ATP5MC3, ATP5ME, ATP5MF, ATP5MF-PTCD1, ATP5MG,
ATP5MJ, ATP5MK, ATP5PB, ATP5PD, ATP5PF, ATP5PO, ATP6AP1, ATP6AP1-DT, ATP6V0A2, ATP6V0B, ATP6V0C, ATP6V0D1, ATP6V0D1-DT, ATP6V1A, ATP6V1B2, ATP6V1C1, ATP6V1D, ATP6V1E1, ATP6V1F, ATP6V1G2, ATP6V1G2-DDX39B, ATP6V1H, ATP7B, ATP8A1, ATP8B1-AS1,
ATP8B2, ATP8B3, ATP9B, ATPAF1, ATPAF2, ATPSCKMT, ATR, ATRAID, ATRN, ATXN10, ATXN1L, ATXN2, ATXN2L, ATXN3, ATXN7L1, ATXN7L2, ATXN7L3, ATXN7L3B, AUNIP, AUP1, AURKA, AURKAIP1, AUTS2, AVL9, AVPI1,
AXDND1, AXIN1, AXIN2, AXL, AZGP1, AZI2, AZIN1, B3GALNT2, B3GALT4, B3GALT6, B3GALT9, B3GAT3, B3GNT4, B3GNT8, B4GALT1-AS1, B4GALT3, B4GALT7, B4GAT1, B4GAT1-DT, B9D1, B9D2, BABAM1, BABAM2, BACC1, BACE1,
BACE2, BAD, BAG1, BAG4, BAG5, BAG6, BAHCC1, BAHD1, BAIAP2, BAIAP2-DT, BAIAP2L1, BAIAP3, BAK1, BANF1, BANP, BAP1, BARD1, BATF, BATF2, BAX, BAZ1A-AS1, BAZ1B, BAZ2A, BAZ2B, BBC3,
BBIP1, BBLN, BBS1, BBS10, BBS2, BBS4, BBS5, BBS9, BCAM, BCAN-AS2, BCAP29, BCAR1, BCAR3, BCAS2, BCAS3, BCAT2, BCCIP, BCDIN3D-AS1, BCKDHA, BCKDHB, BCKDK, BCL10, BCL2L1, BCL2L11, BCL2L12,
BCL2L13, BCL2L2, BCL2L2-PABPN1, BCL3, BCL6, BCL7B, BCL7C, BCL9, BCL9L, BCLAF1, BCORL1, BCR, BCRP8, BCS1L, BDH1, BDH2, BDNF-AS, BDP1, BECN1, BET1, BET1L, BFAR, BFSP1, BHLHA15, BHLHE40,
BHLHE40-AS1, BICD2, BICDL1, BICRA, BICRA-AS2, BICRAL, BIN1, BIN3, BIRC2, BIRC5, BIRC6, BIRC7, BISPR, BIVM, BKGD, BLCAP, BLM, BLMH, BLOC1S1, BLOC1S3, BLOC1S4, BLOC1S5, BLOC1S5-TXNDC5, BLOC1S6, BLTP1,
BLTP2, BLTP3B-DT, BLVRB, BLZF1, BMAL1, BMERB1, BMF, BMI1, BMP4, BMS1, BMS1P4, BMS1P4-AGAP5, BNIP1, BNIP2, BNIP3, BNIP3L, BOD1, BOD1L1, BOLA1, BOLA3, BOLA3-DT, BORA, BORCS5, BORCS7, BORCS8,
BPGM, BPHL, BPIFB2, BPNT1, BPNT2, BPTF, BRAP, BRCA1, BRD10, BRD2, BRD3, BRD3OS, BRD8, BRD9, BRF1, BRF2, BRI3, BRIP1, BRIX1, BRK1, BRME1, BRMS1, BRMS1L, BROX, BRPF1,
BRWD1, BRWD3, BSCL2, BSDC1, BSG, BST2, BTAF1, BTBD1, BTBD10, BTBD16, BTBD3, BTBD7, BTD, BTF3, BTF3L4, BTG2, BTG2-DT, BTG3, BTK, BTN3A2, BTNL12P, BTRC, BUB1B, BUB3, BUD13,
BUD13-DT, BUD23, BUD31, BX284668.6, BX323046.1, BYSL, BZW1, BZW2, C10orf143, C10orf88, C10orf88B, C11orf24, C11orf52, C11orf58, C11orf65, C11orf68, C11orf71, C11orf98, C12orf43, C12orf57, C12orf60, C12orf76, C14orf119, C14orf93, C15orf40,
C15orf61, C16orf46, C16orf86, C16orf95, C16orf95-DT, C17orf100, C17orf114, C17orf67, C17orf75, C18orf32, C19orf12, C19orf25, C19orf38, C19orf44, C19orf47, C19orf48P, C19orf53, C19orf73, C19orf81, C1D, C1GALT1C1, C1GALT1C1L, C1orf122, C1orf159, C1orf174,
C1orf220, C1orf35, C1orf50, C1orf52, C1orf53, C1orf74, C1orf87, C1QBP, C1QL1, C1QTNF6, C1RL, C2, C20orf204, C20orf96, C21orf58, C21orf91, C22orf39, C22orf46P, C2CD2L, C2CD3, C2CD4A, C2CD5, C2orf15, C2orf42, C2orf68,
C2orf69, C2orf76, C2orf92, C3, C3orf38, C3orf86P, C4BPB, C4orf33, C4orf36, C4orf46, C5orf15, C5orf22, C5orf24, C5orf34, C5orf63, C6orf120, C6orf136, C6orf52, C6orf62, C6orf89, C7orf25, C8G, C8orf33, C8orf44, C8orf58,
C8orf76, C8orf82, C9orf163, C9orf43, C9orf72, C9orf78, C9orf85, CA5A, CA5B, CA5BP1, CAAP1, CAB39, CAB39L, CABIN1, CABLES2, CABP1, CABP1-DT, CACNA1A, CACNB1, CACNB2, CACTIN, CACUL1, CACYBP, CAD, CAGE1,
CALCOCO1, CALCOCO2, CALCR, CALM1, CALM2, CALM3, CALR, CALR3, CALU, CAMK2D, CAMK2N1, CAMK4, CAMKK1, CAMKMT, CAMLG, CAMSAP1, CAMTA1, CAND1, CANT1, CANX, CAP1, CAP1P2, CAPG, CAPN10, CAPN10-DT,
CAPN14, CAPN15, CAPN5, CAPN7, CAPNS1, CAPRIN1, CAPRIN2, CAPS2, CAPZA1, CAPZA2, CARD10, CARD8, CARD8-AS1, CARD9, CARF, CARHSP1, CARHSP1-DT, CARM1, CARMIL1, CARNMT1, CARS1, CARS2, CASC11, CASC2, CASC3,
CASKIN1, CASKIN2, CASP2, CASP3, CASP7, CASP8, CASP8AP2, CASP9, CAST, CASTOR1, CASTOR2, CASTOR3P, CASZ1, CATSPER2P1, CATSPERD, CATSPERG, CAV1, CAVIN2, CBFA2T2, CBL, CBLL1, CBLL1-AS1, CBR4, CBX1, CBX3,
CBX4, CBX5, CBX8, CC2D1A, CC2D1B, CC2D2B, CCAR2, CCDC102B, CCDC106, CCDC107, CCDC117, CCDC12, CCDC121, CCDC122, CCDC124, CCDC125, CCDC126, CCDC134, CCDC137, CCDC14, CCDC142, CCDC146, CCDC148, CCDC15, CCDC150,
CCDC157, CCDC159, CCDC163, CCDC167, CCDC169, CCDC169-SOHLH2, CCDC174, CCDC18, CCDC183, CCDC186, CCDC191, CCDC192, CCDC22, CCDC25, CCDC28A, CCDC28A-AS1, CCDC30, CCDC38, CCDC40, CCDC43, CCDC47, CCDC51, CCDC57, CCDC59, CCDC6,
CCDC61, CCDC66, CCDC71, CCDC77, CCDC8, CCDC82, CCDC85A, CCDC85C, CCDC86, CCDC88A, CCDC9, CCDC90B, CCDC91, CCDC92, CCDC92B, CCDC97, CCHCR1, CCM2, CCN1, CCN2, CCN5, CCNB1, CCNB1IP1, CCNC, CCND3,
CCNDBP1, CCNE1, CCNE2, CCNF, CCNG1, CCNG2, CCNH, CCNI, CCNK, CCNL1, CCNL2, CCNO, CCNO-DT, CCNT1, CCNT2, CCNY, CCNYL1, CCP110, CCPG1, CCSAP, CCSER2, CCT2, CCT3, CCT4, CCT5,
CCT6A, CCT6B, CCT7, CCT8, CCZ1, CCZ1B, CCZ1P1, CD151, CD164, CD2AP, CD2BP2, CD55, CD59, CD63, CD63-AS1, CD68, CD70, CD72, CD82, CD99, CD99P1, CDC123, CDC14B, CDC16, CDC20B,
CDC23, CDC25A, CDC25B, CDC25C, CDC26, CDC34, CDC37, CDC37L1, CDC37L1-DT, CDC40, CDC42, CDC42BPG, CDC42EP2, CDC42EP4, CDC42SE1, CDC42SE2, CDC45, CDC50A, CDC5L, CDC6, CDC73, CDCA2, CDCA3, CDCA4, CDCA5,
CDCA8, CDH13-AS2, CDHR2, CDHR3, CDIN1, CDIP1, CDIPT, CDIPTOSP, CDK1, CDK11A, CDK11B, CDK12, CDK13, CDK18, CDK19, CDK2AP1, CDK2AP2, CDK4, CDK5, CDK5R1, CDK5RAP1, CDK5RAP2, CDK5RAP3, CDK6, CDK6-AS1,
CDK7, CDK8, CDK9, CDKAL1, CDKL2, CDKL3, CDKN1A, CDKN1B, CDKN1C, CDKN2B, CDKN2C, CDKN2D, CDKN3, CDNF, CDR2, CDR2-DT, CDS1, CDS2, CDT1, CDV3, CEACAM16-AS1, CEBPA, CEBPA-DT, CEBPB, CEBPG,
CEBPZ, CECR2, CELF1, CELF3, CELF6, CELSR1, CELSR3, CEMP1, CENATAC, CENPB, CENPBD1P, CENPC, CENPE, CENPH, CENPI, CENPK, CENPL, CENPM, CENPN, CENPO, CENPP, CENPQ, CENPT, CENPU, CENPW,
CENPX, CEP104, CEP112, CEP120, CEP126, CEP128, CEP131, CEP152, CEP162, CEP164, CEP170, CEP170B, CEP192, CEP20, CEP250, CEP290, CEP295, CEP350, CEP43, CEP44, CEP55, CEP57, CEP57L1, CEP63, CEP70,
CEP76, CEP78, CEP83, CEP83-DT, CEP85, CEP89, CEP95, CEP97, CERS5, CERS6, CERT1, CES1, CES2, CETN2, CETN3, CETN3-AS1, CFAP119, CFAP20, CFAP210, CFAP263, CFAP298, CFAP298-TCP10L, CFAP36, CFAP410, CFAP46,
CFAP52, CFAP57, CFAP61, CFAP65-AS1, CFAP68, CFAP69, CFAP74, CFAP95, CFAP95-DT, CFAP96, CFAP97, CFAP99, CFDP1, CFL1, CFL1P1, CFL2, CFLAR, CGB7, CGGBP1, CGN, CGRRF1, CHAC2, CHAMP1, CHCHD1, CHCHD10,
CHCHD2, CHCHD2P1, CHCHD3, CHCHD4, CHCHD5, CHCHD6, CHCHD7, CHCT1, CHD1, CHD1L, CHD2, CHD6, CHD8, CHD9, CHD9NB, CHEK1, CHEK2, CHERP, CHFR, CHIC2, CHILL1, CHKA, CHLSN, CHM, CHML,
CHMP1A, CHMP1B, CHMP2A, CHMP2B, CHMP4A, CHMP4B, CHMP5, CHMP6, CHMP7, CHORDC1, CHP1, CHPF, CHPF2, CHRAC1, CHRNB1, CHST13, CHST15, CHSY1, CHTF18, CHTF8, CHTOP, CHUK, CIAO1, CIAO2A, CIAO2B,
CIAO3, CIAPIN1, CIB1, CIB2, CIC, CIDECP1, CILK1, CIMIP6, CINP, CIP2A, CIPC, CIRBP, CIRSR, CISD2, CISD3, CITED1, CITED2, CKAP2, CKAP2-DT, CKAP2L, CKAP5, CKB, CKMT2-AS1, CKS1B, CKS2,
CLASP1, CLASP2, CLASRP, CLBA1, CLCC1, CLCN3, CLCN4, CLCN6, CLCN7, CLCNKB, CLDN12, CLDN6, CLDN7, CLDND1, CLEC16A, CLEC2B, CLHC1, CLIC1, CLIC4, CLINT1, CLIP1, CLK1, CLK2, CLK3, CLK4,
CLN3, CLN5, CLN6, CLNS1A, CLOCK, CLP1, CLPB, CLPP, CLPTM1, CLPTM1L, CLPX, CLSPN, CLTA, CLTB, CLTC, CLTCL1, CLU, CLUH, CLUHP3, CLUL1, CLYBL, CMAS, CMC1, CMC2, CMTR1,
CMTR2, CNBD2, CNBP, CNDP2, CNEP1R1, CNGA4, CNIH3, CNIH4, CNKSR3, CNN2, CNN3, CNNM2, CNNM3, CNNM4, CNOT1, CNOT10, CNOT11, CNOT12, CNOT2, CNOT3, CNOT4, CNOT6, CNOT6L, CNOT7, CNOT8,
CNOT9, CNP, CNPPD1, CNPY2, CNPY4, CNST, CNTD1, CNTRL, CNTROB, COA1, COA3, COA4, COA5, COA6, COA6-AS1, COA7, COA8, COASY, COG1, COG2, COG3, COG4, COG5, COG6, COG7,
COG8, COIL, COL2A1, COL4A3, COL4A4, COL5A1, COL6A4P1, COL9A3, COLEC11, COLGALT1, COMMD1, COMMD10, COMMD2, COMMD4, COMMD5, COMMD6, COMMD9, COMT, COP1, COPA, COPB1, COPB2, COPB2-DT, COPE, COPG1,
COPG2, COPS2, COPS3, COPS4, COPS5, COPS6, COPS7A, COPS7B, COPS8, COPS8-DT, COPS9, COPZ1, COQ10A, COQ10B, COQ2, COQ3, COQ4, COQ5, COQ6, COQ7, COQ7-DT, COQ8A, COQ8B, COQ9, CORO1B,
CORO1C, CORO2A, CORO7, COSMOC, COTL1, COX10, COX10-DT, COX11, COX14, COX15, COX16, COX17, COX18, COX19, COX20, COX4I1, COX5A, COX5B, COX6A1, COX6B1, COX6C, COX7A2, COX7A2L, COX7B, COX7C,
COX8A, COXFA4, CPAP, CPB2-AS1, CPD, CPE, CPEB3, CPEB4, CPLANE1, CPLX2, CPNE1, CPNE8, CPOX, CPPED1, CPS1, CPSF1, CPSF2, CPSF3, CPSF4, CPSF6, CPSF7, CPT2, CPTP, CRACR2B, CRADD,
CRAMP1, CRAT, CRBN, CRCP, CREB1, CREB3, CREB3L4, CREB5, CREBBP, CREBL2, CREBRF, CREBZF, CREG1, CRELD1, CRELD2, CREM, CRHR1, CRIM1, CRIM1-DT, CRIP2, CRIPT, CRK, CRKL, CRLF3, CRLS1,
CRNKL1, CROCCP2, CROT, CRTC1, CRTC2, CRTC3-AS1, CRY2, CRYBB2P1, CRYZ, CRYZL1, CS, CSAD, CSDE1, CSE1L, CSE1L-DT, CSGALNACT2, CSGALNACT2-DT, CSK, CSKMT, CSNK1A1, CSNK1D, CSNK1E, CSNK1G1, CSNK1G2, CSNK1G3,
CSNK2A1, CSNK2A2, CSNK2B, CSPP1, CSRNP1, CSRNP2, CSRP1, CSRP1-AS1, CSTF1, CSTF2, CSTF2T, CSTF3, CSTF3-DT, CSTPP1, CT62, CTB-30L5.1, CTBP2, CTBS, CTC1, CTCF, CTDNEP1, CTDP1, CTDP1-DT, CTDSP1, CTDSPL2,
CTF1, CTH, CTIF, CTNNA1, CTNNAL1, CTNNB1, CTNNBIP1, CTNNBL1, CTNND1, CTNS, CTR9, CTSA, CTSB, CTSC, CTSH, CTSV, CTTN, CTU1, CTU2, CUEDC1, CUEDC2, CUL1, CUL2, CUL4A, CUL4B,
CUL5, CUL7, CUL9, CUTA, CUTC, CUX1, CWC15, CWC22, CWC25, CWC27, CWF19L1, CWF19L2, CX3CL1, CXADR, CXCL17, CXCL8, CXorf58, CXXC1, CXXC4, CXXC5, CYB561A3, CYB561D1, CYB561D2, CYB5A, CYB5B,
CYB5D1, CYB5D2, CYB5R4, CYB5R5, CYBA, CYBC1, CYC1, CYCS, CYFIP1, CYGB, CYLD, CYP20A1, CYP2R1, CYP39A1, CYP3A43, CYP3A5, CYP46A1, CYP4F12, CYP4V2, CYP51A1, CYP51A1-AS1, CYP8B1, CYREN, CYRIB, CYSRT1,
CYSTM1, CYTH1, CYTH2, CZIB, CZIB-DT, DAAM1, DAB1, DAB2IP, DAD1, DAG1, DAGLB, DALRD3, DANCR, DAP, DAP3, DAPK1, DAPK3, DARS1, DARS1-AS1, DARS2, DAXX, DAZAP1, DAZAP2, DBF4, DBF4B,
DBI, DBNL, DBP, DBT, DBX2, DCAF1, DCAF11, DCAF13, DCAF15, DCAF16, DCAF17, DCAF4, DCAF5, DCAF6, DCAF7, DCAF8, DCAKD, DCBLD2, DCDC1, DCLRE1A, DCLRE1B, DCLRE1C, DCP1A, DCP1B, DCPH1,
DCTN1, DCTN2, DCTN3, DCTN4, DCTN5, DCTN6, DCTN6-DT, DCTPP1, DCUN1D2, DCUN1D3, DCUN1D4, DCUN1D5, DCXR, DCXR-DT, DDA1, DDAH2, DDB1, DDB2, DDHD1, DDHD1-DT, DDIAS, DDIT3, DDIT4, DDOST, DDR1,
DDX1, DDX10, DDX11, DDX11-AS1, DDX18, DDX19A, DDX19A-DT, DDX19B, DDX21, DDX23, DDX24, DDX25, DDX27, DDX31, DDX39A, DDX39B, DDX39B-AS1, DDX41, DDX42, DDX46, DDX47, DDX49, DDX5, DDX50, DDX51,
DDX54, DDX55, DDX56, DDX59, DDX59-AS1, DDX6, DEAF1, DECR2, DEDD, DEDD2, DELE1, DENND1A, DENND3, DENND3-AS1, DENND4A, DENND4B, DENND4C, DENND5B-AS1, DENND6A, DENND6A-DT, DENR, DEPDC1, DEPDC1B, DEPDC4, DEPDC5,
DEPP1, DEPTOR, DERL1, DERL2, DESI1, DESI2, DET1, DEXI, DFFA, DFFB, DGAT1, DGAT2, DGCR2, DGCR6L, DGCR8, DGKA, DGKE, DGLUCY, DGUOK, DHCR7, DHCR7-DT, DHDDS, DHFR, DHFR2, DHODH,
DHPS, DHRS1, DHRS12, DHRS13, DHRS2, DHRS3, DHRS4-AS1, DHRS4L2, DHRS7B, DHTKD1, DHX15, DHX16, DHX29, DHX30, DHX33, DHX34, DHX35, DHX36, DHX37, DHX38, DHX40, DHX57, DHX8, DHX9, DIABLO,
DIAPH1, DIAPH3, DICER1, DICER1-AS1, DIDO1, DIMT1, DIP2A, DIS3, DIS3L2, DISC1, DIXDC1, DKC1, DKFZP434A062, DKK1, DKKL1, DLAT, DLC1, DLD, DLEU2, DLG1, DLG1-AS1, DLG2, DLG4, DLGAP4, DLGAP4-AS1,
DLGAP5, DLL1, DLL4, DLST, DLX2, DLX2-DT, DMAC2, DMAC2L, DMAP1, DMC1, DMTF1, DMTF1-AS1, DMTN, DMWD, DMXL1, DMXL2, DNAAF10, DNAAF11, DNAAF19, DNAAF4, DNAAF4-CCPG1, DNAAF5, DNAAF8, DNAAF9, DNAH14,
DNAH2, DNAI1, DNAI4, DNAI7, DNAJA1, DNAJA2, DNAJA2-DT, DNAJA3, DNAJB1, DNAJB11, DNAJB12, DNAJB13, DNAJB2, DNAJB4, DNAJB5, DNAJB5-DT, DNAJB6, DNAJB9, DNAJC1, DNAJC10, DNAJC11, DNAJC12, DNAJC14, DNAJC16, DNAJC17,
DNAJC18, DNAJC19, DNAJC2, DNAJC21, DNAJC22, DNAJC24, DNAJC25, DNAJC25-GNG10, DNAJC27, DNAJC27-AS1, DNAJC28, DNAJC30, DNAJC7, DNAJC8, DNAJC9, DNAJC9-AS1, DNAL1, DNAL4, DNASE1L2, DNLZ, DNM1, DNM1L, DNM2, DNMT1, DNMT3B,
DNPEP, DNPEP-AS1, DNTTIP1, DNTTIP2, DOC2A, DOCK11, DOCK4, DOCK6, DOCK9, DOHH, DOK1, DOK4, DOK7, DOLK, DOLPP1, DONSON, DOP1A, DPAGT1, DPCD, DPF1, DPH1, DPH2, DPH3, DPH5, DPH5-DT,
DPH6, DPH6-DT, DPH7, DPM1, DPM2, DPM3, DPP3, DPP8, DPP9, DPY19L1, DPY19L3, DPY19L3-DT, DPY19L4, DPYSL2, DPYSL5, DQX1, DR1, DRAP1, DRC3, DRC4, DRC7, DRC9, DRG2, DROSHA, DSCC1,
DSCR9, DSE, DSP, DSP-AS1, DST, DSTN, DSTYK, DTD1, DTD2, DTNA, DTNBP1, DTWD1, DTX2, DTX3L, DTYMK, DUS1L, DUS2, DUS3L, DUS4L, DUSP1, DUSP10, DUSP11, DUSP12, DUSP19, DUSP3,
DUSP5, DUSP6, DUSP9, DUT, DVL2, DVL3, DXO, DYM, DYNC1H1, DYNC1I2, DYNC1LI2, DYNC1LI2-DT, DYNC2H1, DYNC2I1, DYNC2I2, DYNC2LI1, DYNLL1, DYNLL2, DYNLL2-DT, DYNLRB1, DYNLRB2, DYNLT1, DYNLT2, DYNLT3, DYNLT4,
DYRK1A, DYRK3, DZANK1, DZIP3, E2F2, E2F3, E2F4, E2F5, E2F6, E4F1, EAF1, EAF2, EAPP, EARS2, EBAG9, EBLN3P, EBNA1BP2, EBPL, ECD, ECE1, ECE2, ECH1, ECHDC1, ECI1, ECPAS,
ECSIT, EDA2R, EDC3, EDC4, EDEM2, EDEM3, EDF1, EDRF1, EDRF1-DT, EEA1, EED, EEF1A1, EEF1A1P23, EEF1AKMT1, EEF1AKMT2, EEF1AKMT3, EEF1B2, EEF1D, EEF1E1, EEF1G, EEF2, EEF2K, EEF2KMT, EEFSEC, EEIG1,
EEPD1, EFCAB11, EFCAB13, EFCAB14, EFCAB7, EFEMP2, EFHB, EFHC1, EFL1, EFNA1, EFNA3, EFNB3, EFTUD2, EGLN2, EGR1, EGR3, EHBP1, EHD1, EHD3, EHHADH, EHMT1, EHMT2, EI24, EIF1, EIF1AD,
EIF1AY, EIF1B, EIF2A, EIF2AK1, EIF2AK3, EIF2AK3-DT, EIF2B1, EIF2B2, EIF2B3, EIF2B4, EIF2B5, EIF2D, EIF2S1, EIF2S2, EIF2S3, EIF3A, EIF3B, EIF3D, EIF3E, EIF3F, EIF3G, EIF3H, EIF3I, EIF3J, EIF3J-DT,
EIF3K, EIF3L, EIF3M, EIF4A1, EIF4A3, EIF4B, EIF4E, EIF4E2, EIF4EBP1, EIF4EBP2, EIF4ENIF1, EIF4G2, EIF4H, EIF5, EIF5A, EIF5B, EIF6, EIPR1, ELAC2, ELAVL1, ELF1, ELF2, ELF3, ELFN1-AS1, ELK1,
ELK4, ELL, ELMO2, ELMOD2, ELMOD3, ELOA, ELOA-AS1, ELOB, ELOC, ELOF1, ELOVL1, ELOVL6, ELP1, ELP2, ELP3, ELP4, ELP5, ELP6, EMC1, EMC1-AS1, EMC10, EMC2, EMC3, EMC4, EMC7,
EMC8, EMC9, EMD, EME1, EME2, EMG1, EMG1-1, EMILIN2, EML2, EML6, EMP1, EMP2, EMSY, EMSY-DT, EMX2, EMX2OS, ENAH, ENC1, ENDOG, ENDOV, ENKD1, ENKUR, ENO1, ENO1-AS1, ENO3,
ENOPH1, ENOX2, ENPP3, ENPP7, ENSA, ENSG00000004866, ENSG00000064489, ENSG00000100101, ENSG00000105793, ENSG00000111671, ENSG00000111780, ENSG00000111850, ENSG00000112541, ENSG00000115239, ENSG00000119812, ENSG00000120341, ENSG00000120709, ENSG00000124224, ENSG00000124593, ENSG00000130703, ENSG00000133961, ENSG00000139323, ENSG00000140650, ENSG00000141858, ENSG00000141979,
ENSG00000144455, ENSG00000144785, ENSG00000145979, ENSG00000148362, ENSG00000151327, ENSG00000154874, ENSG00000156273, ENSG00000158169, ENSG00000159216, ENSG00000163156, ENSG00000164053, ENSG00000166272, ENSG00000166848, ENSG00000167774, ENSG00000167807, ENSG00000168852, ENSG00000169093, ENSG00000170919, ENSG00000171570, ENSG00000174840, ENSG00000175170, ENSG00000176124, ENSG00000176222, ENSG00000176700, ENSG00000176912
